Gene list: GOBP_REGULATION_OF_RESPONSE_TO_OSMOTIC_STRESS
Species: Mus musculus
Database: MSigDB 2026.2.Mm, GO biological process
Description: regulation of response to osmotic stress
Exact source: GO:0047484

Members (16):
Epo, Cln3, Tifab, Slc25a23, Bad, Letm1, Bdkrb2, Mlc1, Efhd1, Ptgs2, Gypa, Ybx3, Ryr1, Trpv4, Usp15, Micu1
